GO term: small RNA 2'-O-ribose methyltransferase activity
Species: Homo sapiens
Database: Gene Ontology annotations
Description: Catalysis of the transfer of a methyl group from S-adenosyl-L-methionine to the oxygen atom of a nucleoside residue in a small RNA molecule. Reaction: S-adenosyl-L-methionine + small RNA = S-adenosyl-L-homocysteine + small RNA containing a 3'-terminal 2'-O-methylnucleotide.
Identifier: GO:0090486
Synonyms: small RNA 2'-O-methyltransferase; small RNA 2'-O-methyltransferase activity
Parent terms: is a RNA 2'-O-methyltransferase activity
Child terms with annotated genes: U6 snRNA 2'-O-ribose methyltransferase activity (1)
Aspect: molecular function
Evidence codes: IDA direct assay; IEA electronic annotation; ISS sequence or structural similarity

Genes annotated directly (2):
- HENMT1 (HEN methyltransferase 1): enables, IDA PMID:11283698; IEA; ISS
- BCDIN3D (BCDIN3 domain containing RNA methyltransferase): enables, IDA (part of negative regulation of pre-miRNA processing) PMID:23063121

Further genes annotated to more specific terms (1):
FBL
